vesicle lumen
Homo sapiens, miEAA, miRPathDB GO Cellular component mature

microRNAs (16):
hsa-miR-1-3p, hsa-miR-1296-5p, hsa-miR-133a-3p, hsa-miR-146a-5p, hsa-miR-200a-3p, hsa-miR-222-3p, hsa-miR-29a-3p, hsa-miR-29b-3p, hsa-miR-30a-5p, hsa-miR-324-3p, hsa-miR-361-5p, hsa-miR-451a, hsa-miR-484, hsa-miR-615-3p, hsa-miR-6831-3p, hsa-miR-941
